hsa-miR-942
Homo sapiens, Harmonizome dataset TargetScan Predicted Nonconserved microRNA Targets

microRNA 942. microRNAs (miRNAs) are short (20-24 nt) non-coding RNAs that are involved in post-transcriptional regulation of gene expression in multicellular organisms by affecting both the stability and translation of mRNAs. miRNAs are transcribed by RNA polymerase II as part of capped and polyadenylated primary transcripts (pri-miRNAs) that can be either protein-coding or non-coding. The primary transcript is cleaved by the Drosha ribonuclease III enzyme to produce an approximately 70-nt stem-loop precursor miRNA (pre-miRNA), which is further cleaved by the cytoplasmic Dicer ribonuclease to generate the mature miRNA and antisense miRNA star (miRNA*) products. The mature miRNA is incorporated into a RNA-induced silencing complex (RISC), which recognizes target mRNAs through imperfect base pairing with the miRNA and most commonly results in translational inhibition or destabilization of the target mRNA. The RefSeq represents the predicted microRNA stem-loop. [provided by RefSeq, Sep 2009] (NCBI Entrez Gene Database, 100126331)

Link: http://www.targetscan.org/cgi-bin/targetscan/vert_70/targetscan.cgi?mirg=hsa-miR-942
Set type: microRNA
Association: target gene-microRNA associations predicted using nonconserved miRNA seed sequences
Measurement: association by computational motif search

Genes (657):
ANKRD34B, ERG, SNX10, CUL4B, SLC49A4, ASCL1, WDR20, PLPPR1, GUCA1C, ACSM2B, PCDHB12, EXOC6, COX11, SELENON, ARSB, C8A, UBALD1, DCUN1D1, DCDC1, EED, CCBE1, NME9, ZNF559, ZNF618, HPRT1,
JAKMIP2, SPDYA, DCAF4, DISC1, AGO2, RAD1, STIMATE, RAB3B, XKR5, CLEC6A, CALHM1, RASAL2, ING3, OTC, UBIAD1, SLC1A1, ADCY7, PSMD1, MRPL48, ROBO2, ANTXR1, LRRC10B, UBE3D, THAP2, LONRF1,
KANK4, CHP2, KLRC4-KLRK1, ZBED8, BAMBI, MIS12, STOML3, DIAPH2, NEDD1, DDX4, TCF3, PRDX6, F2RL3, BOLA1, ANKRD1, UBE2W, EML5, DLC1, HNRNPA0, BMPR1A, KLRK1, PI15, C1orf50, COP1, BCAR3,
COG7, PLAUR, PIGY, CD300E, CBLN3, MAF, CAPS2, C2CD2, GINS4, DCAF4L2, PAX4, EPHA7, MCFD2, SLC35G3, GPX8, TCERG1, UNC80, ATP23, FRMD4B, ADGRF5, ZNF721, VMA12, FAABTP, OPRM1, HS3ST5,
ASB5, REG4, RBBP7, TDRD6, SMIM8, NQO2, ZNF462, BACE1, FSCN3, ZNF552, BICC1, PCDH9, NHEJ1, TSHZ2, STAG3L4, ZFYVE16, RTCA, SGMS1, ENPP1, SLC25A26, ORMDL2, TRIM36, UGCG, KATNAL1, CCL14,
ZNF620, RASA4, LSAMP, PSG1, CREG1, RNASE11, ZNF75D, PCDH17, KDM4E, PACRG, NOTCH2, USP14, SKA2, SPATA13, RBAK, PRRG4, APBA1, TMF1, SLC60A1, NANOS2, HAGH, TENT5A, SP100, AFAP1L1, ARPC3,
COG2, NEMP2, TCF7L2, PPP1R1A, MS4A6A, OR11A1, CTSC, MTFR1L, PIK3CD, LDLR, CCL25, RBM19, PLEKHG7, CBR4, C9orf72, SLC39A6, ESYT1, SMPDL3B, CHRDL1, CYP2A6, CYP2A7, PIGP, DCT, LOC643802, CAMSAP3,
TANGO6, CD34, MYCT1, LRRTM4, PRELID2, DOK5, HPCAL4, OAS3, CD36, EYS, LIMS1, CNOT7, C1QL4, TOR1B, TSPAN11, ZNF426, IL31RA, KCTD18, CD44, POU5F2, DPF3, EIF3I, LILRA1, PRAME, STEAP3,
RNFT2, CBS, YAF2, GSTM4, TSLP, VWA5A, NXT2, HOXC13, E4F1, CDC37L1, CNGB1, TAF9B, COA5, TRIM39, RDH11, PDIK1L, SLC7A1, MARCHF9, PRKG1, TGIF2LY, STARD8, IL7R, TMT1B, BEST4, PPM1F,
MDGA2, PAG1, IL24, DNAJC27, MAGEB18, TMPRSS11B, RNF5, NUDT11, SENP8, CLLU1-AS1, ATF1, LINC02694, WASF3, CDH17, MED7, OSBPL10, ATP8A2, RHOU, SQSTM1, WFDC12, ANKRD50, AARS2, FNDC7, GOLGB1, HSPD1,
MDN1, GALR1, ZNF84, PKP2, GPR176, STON1, TM2D2, PRMT2, BID, PLEKHH3, MAGEB4, BTN2A1, EDA2R, ATP13A4, KDM4C, VASH1, HIP1, FLNC, LRRC32, A2ML1, KL, MRPS33, DEPTOR, SLC5A5, TM7SF2,
C6orf62, CAPZB, FAT3, AMOTL1, BTBD7, FPR3, C3AR1, IFI44, SATL1, PPP2R2C, BEND2, FAHD1, HAUS2, ARL17A, SLC41A3, TTC7B, PFKFB3, MID1IP1, ZNF605, KRT4, FAM120AOS, PDK1, TMEM43, ELP1, SOWAHB,
ZNF354C, FCMR, TGDS, KHSRP, RPS6KA5, SLC2A4, RBSN, ACADL, JUND, TET2, OAS2, MOB2, SPIN4, SLC26A4, PSG7, VHL, SPDYE6, SLC25A27, CCL16, ZNF737, PSG4, KLHL25, FOXO1, FAM234B, KCNB1,
AGO4, CIPC, GJA5, NR2E1, LINC02914, MGAT2, RIDA, STAU2, TMPPE, G2E3, PNPLA4, SPDYE5, B3GALT5, ENPP5, TRAT1, SPDYE1, VBP1, RNF175, CLCN3, SLC22A13, UNC5D, HCP5, SPDYE2, ROBO4, SYT6,
OR51E1, RNF213, SPDYE3, TEK, C1RL, HOMEZ, MRPL11, SPDYE2B, GABPB1, GNAL, UBQLN4, DCAF8L1, OTX2, TPH1, SKIC3, ZFAND1, MPP7, IREB2, DCAF16, ENDOU, ARFGEF2, DFFA, HIRIP3, WHAMM, TLL1,
METTL15, PATE2, GLIS3, PATE4, ZBTB9, ELL, NEUROD1, MPDZ, CELF2, GPR4, UGT3A1, DBNDD2, GP1BA, LMAN2L, MAP7D3, LRRN2, CCNH, FCGR2B, STAM, DNAJB2, DAZAP1, CKAP2, ARL6IP5, GALNT13, MRFAP1L1,
GTF3C3, B4GALT6, INHBA, NEDD9, CCKAR, ITPRID1, RAB11A, HES1, ARG1, MECP2, VPS36, MAGEL2, MECOM, KIR2DL5A, IGFBP3, LIN7C, SLC17A2, KDM5A, ITGA10, ENKUR, RBM20, KIR2DL5B, SLC43A1, CCDC107, DLL4,
EVC, PSMD7, LIN28B, NEBL, ZNF501, POTEM, EDC3, ITGB5, MMP8, TSN, PCYOX1L, EGLN3, SLC44A5, C1QTNF1, XG, CFHR3, RABEP1, CAND1, AK3, EIF4E, HSD17B13, FUCA2, FCRL4, KRT12, SLC10A3,
KMT5B, PDLIM5, AKR1B1, PCMTD2, GATA6, ARMC2, FGF9, TOMM22, ZBTB26, KASH5, DGKH, FAM219A, TMEM263, MESD, TMEM267, CNTD1, GEM, SPAG17, CDCA7, SPATA9, IGF2BP3, CSKMT, ADAMTS3, COL14A1, CARNS1,
TAF1A, FRAS1, PCDHB16, LRRC20, SOX11, PPHLN1, LINGO4, SPTLC2, XYLB, DIDO1, RORB, P2RX7, CREBRF, CUL4A, GABRB1, RBP1, BRMS1, VEPH1, SMYD3, ZFTRAF1, NRG1, SPICE1, DCAF1, ASF1A, AP4S1,
SNX11, APOLD1, GNPDA2, ZBTB20, C5orf63, PICALM, KCNQ1, AP2A1, MACROH2A2, RRP7A, HLTF, GPM6B, DNAJC12, HSPA12B, MARF1, MAPK10, USP2, HMGCS2, SLC4A1AP, PRKCE, STXBP1, TBL1XR1, RB1CC1, SCYL2, XRN1,
PLAT, SELL, MAN2B2, RPS6KC1, RAB11FIP5, SOS1, EPB41L5, PAX3, ATP6V1C2, USF3, ENTPD3, PHF7, ZC3H12B, ZNF764, PPP4R2, IRX2, THAP5, TRAF4, NECAB1, PITX2, DYNLT3, OTOGL, AUNIP, TTC21B, GDAP1,
DDX21, POP1, TNFSF10, DENND5B, CD200, BBS7, MRAP2, NGB, TBC1D19, MUC6, STX2, PIP5K1A, DBT, RBPMS, ERP44, SMCP, PPIL1, TRIL, DCAF4L1, RNF217, STK38, BTBD1, GABRA3, UBE4B, GRID1,
SLC17A7, SRSF12, TEC, YME1L1, DUSP10, QSER1, NAIF1, SULF1, KIF21B, HS2ST1, VAV3, GDF5, ZNF90, NUDT21, VIT, FA2H, KCTD21, SHLD2, SHISA9, RHBDL2, ZNF853, CD55, DESI2, DTX1, C1orf56,
TCF21, ARFGEF1, KLHL34, MAZ, RANBP17, MEP1A, CD47, ZNF648, TMLHE, SMG5, GPBP1L1, TM7SF3, GID8, PTPN2, PTER, ACTN2, NDNF, SFRP4, PAK2, LRP6, MCHR2, RC3H1, CTXN2, C8orf33, TNS1,
RNF144B, KAZN, PIN4, TANC2, CCDC140, HLA-DQB2, ZNF287, TEX12, PRMT3, ALMS1, EID2B, KDR, GLI2, HPGDS, ZCCHC14, F2RL1, HMBS, SETD7, GPR158, DHX9, NME8, FAM110C, JAGN1, ABCA7, OPCML,
ITPRIPL2, ACSM2A, RND3, ZNF407, SRP19, MAP7D2, IGFL2
